LACTB2
Homo sapiens, miEAA, miRTarBase mature

microRNAs (3):
- hsa-miR-26b-5p
- hsa-miR-30c-5p
- hsa-let-7b-5p
